Organism: Danio rerio
Source: Alliance of Genome Resources curated wild-type expression
Aspect: zebrafish anatomy

Genes expressed here (292):
- abca1a: (Segmentation:26+ somites, RNA in situ); (Pharyngula:Prim-5, RNA in situ); 1 more
- abca5: (Segmentation:26+ somites, RNA in situ); (Pharyngula:Prim-5, RNA in situ); 1 more
- acer1: (Segmentation:20-25 somites, RNA in situ); (Segmentation:26+ somites, RNA in situ); 1 more
- acsbg2: (Segmentation:20-25 somites, RNA in situ); (Segmentation:26+ somites, RNA in situ); 1 more
- adcyap1b: (Segmentation:26+ somites, RNA in situ); (Segmentation:20-25 somites, RNA in situ); 1 more
- ak4: (Segmentation:20-25 somites, RNA in situ); (Segmentation:26+ somites, RNA in situ); 1 more
- aldocb: (Segmentation:26+ somites, RNA in situ); (Pharyngula:Prim-5, RNA in situ); 1 more
- amigo1: (Segmentation:26+ somites, RNA in situ); (Segmentation:20-25 somites, RNA in situ); 1 more
- anos1a (anosmin 1a): (Segmentation:20-25 somites, RNA in situ); (Pharyngula:Prim-5, RNA in situ); 1 more
- anxa13l: (Segmentation:26+ somites, RNA in situ); (Segmentation:20-25 somites, RNA in situ); 1 more
- apc: (Segmentation:20-25 somites, RNA in situ); (Segmentation:26+ somites, RNA in situ); 1 more
- arl4cb: (Segmentation:20-25 somites, RNA in situ); (Pharyngula:Prim-5, RNA in situ); 1 more
- arl5c: (Segmentation:20-25 somites, RNA in situ); (Segmentation:26+ somites, RNA in situ); 1 more
- arrdc2: (Pharyngula:Prim-5, RNA in situ); (Segmentation:26+ somites, RNA in situ); 1 more
- ascl1a: (Segmentation:10-13 somites, RNA in situ) PMID:9007243; (Segmentation:20-25 somites, RNA in situ); 2 more
- ascl1b: (Segmentation:26+ somites, RNA in situ); (Pharyngula:Prim-5, RNA in situ); 1 more
- atp1a3a: (Pharyngula:Prim-5, RNA in situ); (Segmentation:20-25 somites, RNA in situ); 1 more
- atp1a3b: (Segmentation:20-25 somites, RNA in situ); (Segmentation:26+ somites, RNA in situ); 1 more
- atp1b2a: (Segmentation:26+ somites, RNA in situ); (Segmentation:20-25 somites, RNA in situ); 1 more
- atp1b3b: (Segmentation:26+ somites, RNA in situ); (Segmentation:20-25 somites, RNA in situ); 1 more
- atp2b1a: (Segmentation:20-25 somites, RNA in situ); (Segmentation:26+ somites, RNA in situ); 1 more
- bhlhe23: (Segmentation:20-25 somites, RNA in situ); (Pharyngula:Prim-5, RNA in situ); 1 more
- bokb: (Segmentation:20-25 somites, RNA in situ); (Pharyngula:Prim-5, RNA in situ); 1 more
- btbd6b: (Pharyngula:Prim-5, RNA in situ); (Segmentation:20-25 somites, RNA in situ); 1 more
- btg1: (Pharyngula:Prim-5, RNA in situ); (Segmentation:26+ somites, RNA in situ); 1 more
- btg2: (Segmentation:20-25 somites, RNA in situ); (Pharyngula:Prim-5, RNA in situ); 1 more
- ca2: (Pharyngula:Prim-5, RNA in situ); (Segmentation:20-25 somites, RNA in situ); 1 more
- cacnb1: (Segmentation:26+ somites, RNA in situ); (Pharyngula:Prim-5, RNA in situ); 1 more
- cadm4: (Segmentation:26+ somites, RNA in situ); (Pharyngula:Prim-5, RNA in situ); 1 more
- calb2b: (Segmentation:26+ somites, RNA in situ); (Segmentation:20-25 somites, RNA in situ); 1 more
- calm1a: (Segmentation:20-25 somites, RNA in situ); (Segmentation:26+ somites, RNA in situ); 1 more
- calm1b: (Segmentation:20-25 somites, RNA in situ); (Pharyngula:Prim-5, RNA in situ); 1 more
- calm2a: (Pharyngula:Prim-5, RNA in situ); (Segmentation:26+ somites, RNA in situ); 1 more
- camk2d2: (Pharyngula:Prim-5, RNA in situ); (Segmentation:26+ somites, RNA in situ); 1 more
- cart2 (cocaine- and amphetamine-regulated transcript 2): (Pharyngula:Prim-5, RNA in situ); (Segmentation:20-25 somites, RNA in situ); 1 more
- ccnd1: (Segmentation:26+ somites, RNA in situ); (Segmentation:20-25 somites, RNA in situ); 1 more
- ccnjl: (Segmentation:20-25 somites, RNA in situ); (Pharyngula:Prim-5, RNA in situ); 1 more
- cdk5r1b: (Pharyngula:Prim-5, RNA in situ); (Segmentation:26+ somites, RNA in situ); 1 more
- cdkn1ca: (Segmentation:20-25 somites, RNA in situ); (Pharyngula:Prim-5, RNA in situ); 1 more
- cercam: (Pharyngula:Prim-5, RNA in situ); (Segmentation:20-25 somites, RNA in situ); 1 more
- chodl (chondrolectin): (Segmentation:20-25 somites, RNA in situ); (Pharyngula:Prim-5, RNA in situ); 1 more
- chrm2a: (Segmentation:20-25 somites, RNA in situ); (Segmentation:26+ somites, RNA in situ); 1 more
- cited4b: (Segmentation:20-25 somites, RNA in situ); (Pharyngula:Prim-5, RNA in situ); 1 more
- ckbb: (Pharyngula:Prim-5, RNA in situ); (Segmentation:20-25 somites, RNA in situ); 1 more
- cldn5a: (Segmentation:26+ somites, RNA in situ); (Pharyngula:Prim-5, RNA in situ); 1 more
- cnih2: (Pharyngula:Prim-5, RNA in situ); (Segmentation:26+ somites, RNA in situ); 1 more
- coro1b: (Segmentation:26+ somites, RNA in situ); (Pharyngula:Prim-5, RNA in situ); 1 more
- coxfa4b: (Segmentation:20-25 somites, RNA in situ); (Segmentation:26+ somites, RNA in situ); 1 more
- csdc2a: (Pharyngula:Prim-5, RNA in situ); (Segmentation:20-25 somites, RNA in situ); 1 more
- ctsf: (Pharyngula:Prim-5, RNA in situ); (Segmentation:20-25 somites, RNA in situ); 1 more
- cux2a: (Segmentation:26+ somites, RNA in situ); (Pharyngula:Prim-5, RNA in situ); 1 more
- cyp7a1: (Segmentation:26+ somites, RNA in situ); (Segmentation:20-25 somites, RNA in situ); 1 more
- dapl1b.1 (death associated protein like 1b, tendem duplicate 1): (Segmentation:20-25 somites, RNA in situ); (Segmentation:26+ somites, RNA in situ); 1 more
- daw1: (Segmentation:26+ somites, RNA in situ); (Pharyngula:Prim-5, RNA in situ); 1 more
- dbx1a: (Pharyngula:Prim-5, RNA in situ) PMID:17215296
- dhdh.1: (Segmentation:20-25 somites, RNA in situ); (Segmentation:26+ somites, RNA in situ); 1 more
- dla (deltaA): (Segmentation:26+ somites, RNA in situ); (Segmentation:20-25 somites, RNA in situ); 1 more
- dlb: (Pharyngula:Prim-5, RNA in situ); (Segmentation:20-25 somites, RNA in situ); 1 more
- dmxl2: (Segmentation:20-25 somites, RNA in situ); (Pharyngula:Prim-5, RNA in situ); 1 more
- dnaaf4: (Segmentation:26+ somites, RNA in situ); (Pharyngula:Prim-5, RNA in situ); 1 more
- dnah9: (Segmentation:26+ somites, RNA in situ); (Segmentation:20-25 somites, RNA in situ); 1 more
- drc1: (Pharyngula:Prim-5, RNA in situ); (Segmentation:26+ somites, RNA in situ); 1 more
- dusp1: (Segmentation:26+ somites, RNA in situ); (Segmentation:20-25 somites, RNA in situ); 1 more
- efna2a: (Pharyngula:Prim-5, RNA in situ); (Segmentation:20-25 somites, RNA in situ); 1 more
- ek1 (eph-like kinase 1): (Segmentation:26+ somites, RNA in situ); (Pharyngula:Prim-5, RNA in situ); 1 more
- emx2: (Segmentation:26+ somites, RNA in situ); (Segmentation:20-25 somites, RNA in situ); 1 more
- eno1a (enolase 1a, (alpha)): (Pharyngula:Prim-5, RNA in situ); (Segmentation:26+ somites, RNA in situ); 1 more
- eno2: (Segmentation:26+ somites, RNA in situ); (Pharyngula:Prim-5, RNA in situ); 1 more
- epha4a: (Segmentation:20-25 somites, RNA in situ); (Segmentation:26+ somites, RNA in situ); 1 more
- ephb3b: (Segmentation:20-25 somites, RNA in situ); (Pharyngula:Prim-5, RNA in situ); 1 more
- ephb4a: (Segmentation:26+ somites, RNA in situ); (Pharyngula:Prim-5, RNA in situ); 1 more
- esrrb: (Pharyngula:Prim-5, RNA in situ); (Segmentation:20-25 somites, RNA in situ); 1 more
- esrrga: (Segmentation:20-25 somites, RNA in situ); (Segmentation:26+ somites, RNA in situ); 1 more
- evx1: (Segmentation:26+ somites, RNA in situ); (Pharyngula:Prim-5, RNA in situ); 1 more
- fam222aa: (Segmentation:26+ somites, RNA in situ); (Pharyngula:Prim-5, RNA in situ); 1 more
- fgd4a: (Segmentation:20-25 somites, RNA in situ); (Segmentation:26+ somites, RNA in situ); 1 more
- fgf13a: (Segmentation:26+ somites, RNA in situ); (Segmentation:20-25 somites, RNA in situ); 1 more
- fgf8a: (Segmentation:14-19 somites, RNA in situ); (Segmentation:26+ somites, RNA in situ); 2 more
- fgfr1a: (Segmentation:20-25 somites, RNA in situ); (Pharyngula:Prim-5, RNA in situ); 1 more
- fgfr1b: (Segmentation:26+ somites, RNA in situ); (Segmentation:20-25 somites, RNA in situ); 1 more
- fgfr2: (Segmentation:26+ somites, RNA in situ); (Pharyngula:Prim-5, RNA in situ); 1 more
- fgfr3: (Pharyngula:Prim-5, RNA in situ); (Segmentation:20-25 somites, RNA in situ); 1 more
- fkbp1ab: (Segmentation:26+ somites, RNA in situ); (Pharyngula:Prim-5, RNA in situ); 1 more
- fkbp1b: (Segmentation:26+ somites, RNA in situ); (Segmentation:20-25 somites, RNA in situ); 1 more
- flrt1b: (Segmentation:26+ somites, RNA in situ); (Pharyngula:Prim-5, RNA in situ); 1 more
- foxb1b: (Segmentation:20-25 somites, RNA in situ); (Segmentation:26+ somites, RNA in situ); 1 more
- fundc1: (Segmentation:26+ somites, RNA in situ); (Segmentation:20-25 somites, RNA in situ); 1 more
- fxyd6: (Pharyngula:Prim-5, RNA in situ); (Segmentation:26+ somites, RNA in situ); 1 more
- fzd7a: (Segmentation:26+ somites, RNA in situ); (Segmentation:20-25 somites, RNA in situ); 1 more
- fzd7b: (Pharyngula:Prim-5, RNA in situ); (Segmentation:26+ somites, RNA in situ); 1 more
- gad1b: (Pharyngula:Prim-5, RNA in situ); (Segmentation:20-25 somites, RNA in situ); 1 more
- gap43: (Segmentation:20-25 somites, RNA in situ); (Segmentation:26+ somites, RNA in situ); 1 more
- gapdhs: (Segmentation:20-25 somites, RNA in situ); (Segmentation:26+ somites, RNA in situ); 1 more
- gas6: (Pharyngula:Prim-5, RNA in situ); (Segmentation:26+ somites, RNA in situ); 1 more
- gata2a: (Segmentation:26+ somites, RNA in situ); (Segmentation:20-25 somites, RNA in situ); 1 more
- gata3: (Segmentation:26+ somites, RNA in situ); (Segmentation:20-25 somites, RNA in situ); 1 more
- gfap: (Pharyngula:Prim-5, RNA in situ); (Segmentation:26+ somites, RNA in situ); 1 more
- gfus.3: (Segmentation:20-25 somites, RNA in situ); (Segmentation:26+ somites, RNA in situ); 1 more
- gpr158a: (Segmentation:20-25 somites, RNA in situ); (Pharyngula:Prim-5, RNA in situ); 1 more
- greb1: (Segmentation:26+ somites, RNA in situ); (Segmentation:20-25 somites, RNA in situ); 1 more
- gsna: (Segmentation:26+ somites, RNA in situ); (Pharyngula:Prim-5, RNA in situ); 1 more
- hadhaa: (Pharyngula:Prim-5, RNA in situ); (Segmentation:20-25 somites, RNA in situ); 1 more
- her4.2: (Pharyngula:Prim-5, RNA in situ); (Segmentation:26+ somites, RNA in situ); 1 more
- her4.5: (Segmentation:26+ somites, RNA in situ); (Pharyngula:Prim-5, RNA in situ); 1 more
- hk1: (Segmentation:26+ somites, RNA in situ); (Segmentation:20-25 somites, RNA in situ); 1 more
- homer1b (homer scaffold protein 1b): (Pharyngula:Prim-5, RNA in situ); (Segmentation:26+ somites, RNA in situ); 1 more
- hoxa1a (homeobox A1a): (Segmentation:26+ somites, RNA in situ); (Segmentation:20-25 somites, RNA in situ); 1 more
- hoxc1a: (Segmentation:20-25 somites, RNA in situ); (Segmentation:26+ somites, RNA in situ); 1 more
- hrasa: (Segmentation:20-25 somites, RNA in situ); (Segmentation:26+ somites, RNA in situ); 1 more
- im:7141661 (im:7141661): (Segmentation:20-25 somites, RNA in situ); (Pharyngula:Prim-5, RNA in situ); 1 more
- im:7142877: (Segmentation:26+ somites, RNA in situ); (Pharyngula:Prim-5, RNA in situ); 1 more
- im:7151712 (im:7151712): (Segmentation:26+ somites, RNA in situ); (Pharyngula:Prim-5, RNA in situ); 1 more
- im:7153077: (Pharyngula:Prim-5, RNA in situ); (Segmentation:26+ somites, RNA in situ); 1 more
- im:7158479: (Segmentation:20-25 somites, RNA in situ); (Segmentation:26+ somites, RNA in situ); 1 more
- im:7159004: (Segmentation:20-25 somites, RNA in situ); (Segmentation:26+ somites, RNA in situ); 1 more
- im:7160566: (Segmentation:20-25 somites, RNA in situ); (Pharyngula:Prim-5, RNA in situ); 1 more
- irx2a: (Segmentation:20-25 somites, RNA in situ); (Segmentation:26+ somites, RNA in situ); 1 more
- isl2a: (Segmentation:20-25 somites, RNA in situ); (Segmentation:26+ somites, RNA in situ); 1 more
- jag1a: (Pharyngula:Prim-5, RNA in situ); (Segmentation:26+ somites, RNA in situ); 1 more
- jag2b: (Segmentation:26+ somites, RNA in situ); (Pharyngula:Prim-5, RNA in situ); 1 more
- kcnip3b: (Segmentation:20-25 somites, RNA in situ); (Pharyngula:Prim-5, RNA in situ); 1 more
- kctd15a: (Pharyngula:Prim-5, RNA in situ); (Segmentation:26+ somites, RNA in situ); 1 more
- kdm5bb: (Segmentation:26+ somites, RNA in situ); (Segmentation:20-25 somites, RNA in situ); 1 more
- kirrel2: (Pharyngula:Prim-5, RNA in situ); (Segmentation:20-25 somites, RNA in situ); 1 more
- lin28ab: (Segmentation:26+ somites, RNA in situ); (Segmentation:20-25 somites, RNA in situ); 1 more
- lingo1a: (Pharyngula:Prim-5, RNA in situ); (Segmentation:26+ somites, RNA in situ); 1 more
- lingo1b: (Segmentation:20-25 somites, RNA in situ); (Segmentation:26+ somites, RNA in situ); 1 more
- lingo3a (leucine rich repeat and Ig domain containing 3a): (Pharyngula:Prim-5, RNA in situ); (Segmentation:20-25 somites, RNA in situ); 1 more
- lmo1 (LIM domain only 1): (Pharyngula:Prim-5, RNA in situ); (Segmentation:20-25 somites, RNA in situ); 1 more
- lmo3: (Pharyngula:Prim-5, RNA in situ); (Segmentation:20-25 somites, RNA in situ); 1 more
- lrfn2a: (Segmentation:26+ somites, RNA in situ); (Pharyngula:Prim-5, RNA in situ); 1 more
- lrfn5a: (Pharyngula:Prim-5, RNA in situ); (Segmentation:20-25 somites, RNA in situ); 1 more
- lrrc4.1 (leucine rich repeat containing 4.1): (Pharyngula:Prim-5, RNA in situ); (Segmentation:26+ somites, RNA in situ); 1 more
- lrrc4ba: (Pharyngula:Prim-5, RNA in situ); (Segmentation:26+ somites, RNA in situ); 1 more
- lrrc4cb: (Pharyngula:Prim-5, RNA in situ); (Segmentation:20-25 somites, RNA in situ); 1 more
- lrrn1: (Pharyngula:Prim-5, RNA in situ); (Segmentation:20-25 somites, RNA in situ); 1 more
- lrrtm1 (leucine rich repeat transmembrane neuronal 1): (Segmentation:26+ somites, RNA in situ); (Pharyngula:Prim-5, RNA in situ); 1 more
- lrrtm2: (Pharyngula:Prim-5, RNA in situ); (Segmentation:26+ somites, RNA in situ); 1 more
- map1lc3b (microtubule-associated protein 1 light chain 3 beta): (Segmentation:20-25 somites, RNA in situ); (Segmentation:26+ somites, RNA in situ); 1 more
- map9: (Segmentation:26+ somites, RNA in situ); (Segmentation:20-25 somites, RNA in situ); 1 more
- mapk15: (Segmentation:20-25 somites, RNA in situ); (Pharyngula:Prim-5, RNA in situ); 1 more
- mecom: (Segmentation:14-19 somites, RNA in situ) PMID:16574097; (Segmentation:20-25 somites, RNA in situ) PMID:16574097
- mgll: (Segmentation:10-13 somites, RNA in situ) PMID:27623930; (Segmentation:26+ somites, RNA in situ) PMID:27623930
- midn: (Segmentation:26+ somites, RNA in situ); (Pharyngula:Prim-5, RNA in situ); 1 more
- mn1b: (Segmentation:26+ somites, RNA in situ); (Segmentation:20-25 somites, RNA in situ); 1 more
- mns1: (Segmentation:20-25 somites, RNA in situ); (Segmentation:26+ somites, RNA in situ); 1 more
- mpp2b: (Pharyngula:Prim-5, RNA in situ); (Segmentation:26+ somites, RNA in situ); 1 more
- mpped2: (Pharyngula:Prim-5, RNA in situ); (Segmentation:20-25 somites, RNA in situ); 1 more
- mpz: (Segmentation:20-25 somites, RNA in situ); (Pharyngula:Prim-5, RNA in situ); 1 more
- mxi1: (Segmentation:20-25 somites, RNA in situ); (Segmentation:26+ somites, RNA in situ); 1 more
- nbeaa: (Pharyngula:Prim-5, RNA in situ); (Segmentation:26+ somites, RNA in situ); 1 more
- ndrg4: (Segmentation:26+ somites, RNA in situ) PMID:18407257
- neff1: (Segmentation:26+ somites, RNA in situ); (Segmentation:20-25 somites, RNA in situ); 1 more
- nefma: (Segmentation:26+ somites, RNA in situ); (Pharyngula:Prim-5, RNA in situ); 1 more
- neurod4: (Pharyngula:Prim-5, RNA in situ)
- neurog1: (Pharyngula:Prim-5, RNA in situ); (Segmentation:26+ somites, RNA in situ); 2 more
- nkx1-2a (NK1 homeobox 2a): (Segmentation:20-25 somites, RNA in situ); (Segmentation:26+ somites, RNA in situ); 1 more
- nkx1-2b: (Pharyngula:Prim-5, RNA in situ); (Segmentation:20-25 somites, RNA in situ); 1 more
- nkx2.2a: (Segmentation:20-25 somites, RNA in situ); (Segmentation:26+ somites, RNA in situ); 1 more
- npb: (Pharyngula:Prim-5, RNA in situ); (Segmentation:20-25 somites, RNA in situ); 1 more
- nptna (neuroplastin a): (Segmentation:26+ somites, RNA in situ); (Segmentation:20-25 somites, RNA in situ); 1 more
- nptnb: (Segmentation:26+ somites, RNA in situ); (Pharyngula:Prim-5, RNA in situ); 1 more
- nr2f1a: (Segmentation:20-25 somites, RNA in situ); (Pharyngula:Prim-5, RNA in situ); 1 more
- nr2f1b: (Pharyngula:Prim-5, RNA in situ); (Segmentation:20-25 somites, RNA in situ); 1 more
- nr2f2: (Pharyngula:Prim-5, RNA in situ); (Segmentation:26+ somites, RNA in situ); 1 more
- nr2f5: (Segmentation:20-25 somites, RNA in situ); (Segmentation:26+ somites, RNA in situ); 1 more
- nr2f6b (nuclear receptor subfamily 2, group F, member 6b): (Segmentation:26+ somites, RNA in situ); (Segmentation:20-25 somites, RNA in situ); 1 more
- nr4a2b: (Pharyngula:Prim-5, RNA in situ); (Segmentation:20-25 somites, RNA in situ); 1 more
- nr4a3: (Segmentation:26+ somites, RNA in situ); (Pharyngula:Prim-5, RNA in situ); 1 more
- nr6a1b: (Segmentation:20-25 somites, RNA in situ); (Pharyngula:Prim-5, RNA in situ); 1 more
- nrp2b: (Segmentation:20-25 somites, RNA in situ); (Pharyngula:Prim-5, RNA in situ); 1 more
- nxn (nucleoredoxin): (Segmentation:20-25 somites, RNA in situ); (Segmentation:26+ somites, RNA in situ); 1 more
- odad1: (Segmentation:20-25 somites, RNA in situ); (Pharyngula:Prim-5, RNA in situ); 1 more
- olfm2a: (Segmentation:20-25 somites, RNA in situ); (Segmentation:26+ somites, RNA in situ); 1 more
- onecutl: (Segmentation:26+ somites, RNA in situ); (Pharyngula:Prim-5, RNA in situ); 1 more
- oprd1a: (Segmentation:26+ somites, RNA in situ); (Segmentation:20-25 somites, RNA in situ); 1 more
- otx1 (orthodenticle homeobox 1): (Pharyngula:Prim-5, RNA in situ); (Segmentation:26+ somites, RNA in situ); 1 more
- pak1: (Pharyngula:Prim-5, RNA in situ); (Segmentation:20-25 somites, RNA in situ); 1 more
- palm1a: (Pharyngula:Prim-5, RNA in situ); (Segmentation:20-25 somites, RNA in situ); 1 more
- pbxip1b (pre-B-cell leukemia homeobox interacting protein 1b): (Segmentation:26+ somites, RNA in situ); (Segmentation:20-25 somites, RNA in situ); 1 more
- pcdh10a: (Segmentation:20-25 somites, RNA in situ); (Pharyngula:Prim-5, RNA in situ); 1 more
- pdgfbb: (Segmentation:20-25 somites, RNA in situ); (Segmentation:26+ somites, RNA in situ); 1 more
- pdia8: (Pharyngula:Prim-5, RNA in situ); (Segmentation:20-25 somites, RNA in situ); 1 more
- pdzrn4: (Segmentation:26+ somites, RNA in situ); (Pharyngula:Prim-5, RNA in situ); 1 more
- phlda1: (Pharyngula:Prim-5, RNA in situ); (Segmentation:20-25 somites, RNA in situ); 1 more
- pik3r3b: (Segmentation:20-25 somites, RNA in situ); (Segmentation:26+ somites, RNA in situ); 1 more
- pkma (pyruvate kinase M1/2a): (Segmentation:26+ somites, RNA in situ); (Segmentation:20-25 somites, RNA in situ); 1 more
- plcxd3 (phosphatidylinositol-specific phospholipase C, X domain containing 3): (Segmentation:26+ somites, RNA in situ); (Pharyngula:Prim-5, RNA in situ); 1 more
- plxna4: (Segmentation:20-25 somites, RNA in situ); (Segmentation:26+ somites, RNA in situ); 1 more
- pomgnt2: (Segmentation:20-25 somites, RNA in situ); (Pharyngula:Prim-5, RNA in situ); 1 more
- ppargc1a: (Segmentation:26+ somites, RNA in situ); (Pharyngula:Prim-5, RNA in situ); 1 more
- prdm12b: (Segmentation:20-25 somites, RNA in situ); (Pharyngula:Prim-5, RNA in situ); 1 more
- prickle2b: (Segmentation:26+ somites, RNA in situ); (Pharyngula:Prim-5, RNA in situ); 1 more
- ptprn2l: (Pharyngula:Prim-5, RNA in situ); (Segmentation:26+ somites, RNA in situ); 1 more
- ptprz1b: (Segmentation:20-25 somites, RNA in situ); (Segmentation:26+ somites, RNA in situ); 1 more
- rab14: (Pharyngula:Prim-5, RNA in situ); (Segmentation:20-25 somites, RNA in situ); 1 more
- rab6bb: (Segmentation:26+ somites, RNA in situ); (Segmentation:20-25 somites, RNA in situ); 1 more
- recql: (Segmentation:26+ somites, RNA in situ); (Pharyngula:Prim-5, RNA in situ); 1 more
- rfx2: (Segmentation:14-19 somites, RNA in situ)
- rgcc: (Segmentation:26+ somites, RNA in situ); (Segmentation:20-25 somites, RNA in situ); 1 more
- rhbdl3: (Segmentation:20-25 somites, RNA in situ); (Segmentation:26+ somites, RNA in situ); 1 more
- rhoua: (Pharyngula:Prim-5, RNA in situ); (Segmentation:26+ somites, RNA in situ); 1 more
- ric3b: (Segmentation:20-25 somites, RNA in situ); (Segmentation:26+ somites, RNA in situ); 1 more
- robo1: (Segmentation:26+ somites, RNA in situ); (Pharyngula:Prim-5, RNA in situ); 1 more
- robo3: (Pharyngula:Prim-5, RNA in situ); (Segmentation:26+ somites, RNA in situ); 1 more
- robo4: (Segmentation:26+ somites, RNA in situ); (Segmentation:20-25 somites, RNA in situ); 1 more
- rrm1: (Segmentation:26+ somites, RNA in situ); (Pharyngula:Prim-5, RNA in situ); 1 more
- rybpa: (Segmentation:20-25 somites, RNA in situ); (Pharyngula:Prim-5, RNA in situ); 1 more
- sall1a: (Pharyngula:Prim-5, RNA in situ); (Segmentation:20-25 somites, RNA in situ); 1 more
- sall4: (Pharyngula:Prim-5, RNA in situ); (Segmentation:20-25 somites, RNA in situ); 1 more
- satb1a: (Segmentation:26+ somites, RNA in situ); (Pharyngula:Prim-5, RNA in situ); 1 more
- sb:cb101: (Segmentation:14-19 somites, RNA in situ)
- sb:cb1042: (Pharyngula:Prim-5, RNA in situ); (Segmentation:20-25 somites, RNA in situ); 1 more
- sb:cb1050: (Segmentation:26+ somites, RNA in situ); (Segmentation:20-25 somites, RNA in situ); 1 more
- sb:cb188: (Segmentation:26+ somites, RNA in situ); (Pharyngula:Prim-5, RNA in situ); 1 more
- sb:cb222: (Segmentation:20-25 somites, RNA in situ); (Segmentation:26+ somites, RNA in situ); 1 more
- sb:cb25: (Segmentation:20-25 somites, RNA in situ); (Segmentation:26+ somites, RNA in situ); 1 more
- sb:cb306: (Pharyngula:Prim-5, RNA in situ); (Segmentation:20-25 somites, RNA in situ); 1 more
- sb:cb307: (Pharyngula:Prim-5, RNA in situ); (Segmentation:26+ somites, RNA in situ); 1 more
- sb:cb319 (sb:cb319): (Pharyngula:Prim-5, RNA in situ); (Segmentation:26+ somites, RNA in situ); 1 more
- sb:cb322: (Segmentation:20-25 somites, RNA in situ); (Segmentation:26+ somites, RNA in situ); 1 more
- sb:cb571 (sb:cb571): (Segmentation:26+ somites, RNA in situ); (Segmentation:20-25 somites, RNA in situ); 1 more
- sb:cb68: (Segmentation:20-25 somites, RNA in situ); (Pharyngula:Prim-5, RNA in situ); 1 more
- sb:cb774: (Segmentation:20-25 somites, RNA in situ); (Pharyngula:Prim-5, RNA in situ); 1 more
- sb:cb81: (Segmentation:26+ somites, RNA in situ); (Segmentation:20-25 somites, RNA in situ); 1 more
- sb:eu606: (Segmentation:26+ somites, RNA in situ); (Segmentation:20-25 somites, RNA in situ); 1 more
- schip1: (Segmentation:26+ somites, RNA in situ); (Pharyngula:Prim-5, RNA in situ); 1 more
- scrt1a: (Segmentation:26+ somites, RNA in situ); (Pharyngula:Prim-5, RNA in situ); 1 more
- selenot1b: (Segmentation:20-25 somites, RNA in situ); (Pharyngula:Prim-5, RNA in situ); 1 more
- selenow1: (Segmentation:20-25 somites, RNA in situ); (Pharyngula:Prim-5, RNA in situ); 1 more
- sema3d: (Pharyngula:Prim-5, RNA in situ); (Segmentation:20-25 somites, RNA in situ); 1 more
- sema6d (semaphorin 6D): (Pharyngula:Prim-5, RNA in situ); (Segmentation:20-25 somites, RNA in situ); 1 more
- sfrp5 (secreted frizzled-related protein 5): (Segmentation:26+ somites, RNA in situ); (Segmentation:20-25 somites, RNA in situ); 1 more
- sh3gl2a (SH3 domain containing GRB2 like 2a, endophilin A1): (Segmentation:26+ somites, RNA in situ); (Segmentation:20-25 somites, RNA in situ); 1 more
- shha (sonic hedgehog signaling molecule a): (Pharyngula:Prim-5, RNA in situ) PMID:24588510; (Pharyngula:Prim-5, RNA in situ) PMID:18234726; 3 more
- shisa9a: (Segmentation:26+ somites, RNA in situ); (Pharyngula:Prim-5, RNA in situ); 1 more
- si:ch211-170a17.1: (Segmentation:26+ somites, RNA in situ); (Pharyngula:Prim-5, RNA in situ); 1 more
- si:ch211-170d8.2: (Segmentation:26+ somites, RNA in situ); (Pharyngula:Prim-5, RNA in situ); 1 more
- si:ch211-180f4.1: (Segmentation:26+ somites, RNA in situ); (Segmentation:20-25 somites, RNA in situ); 1 more
- si:ch73-364h19.1 (si:ch73-364h19.1): (Segmentation:26+ somites, RNA in situ); (Pharyngula:Prim-5, RNA in situ); 1 more
- si:dkey-177p2.5: (Segmentation:26+ somites, RNA in situ); (Segmentation:20-25 somites, RNA in situ); 1 more
- si:dkey-27i16.2: (Segmentation:26+ somites, RNA in situ); (Segmentation:20-25 somites, RNA in situ); 1 more
- si:dkey-56m19.5: (Segmentation:26+ somites, RNA in situ); (Pharyngula:Prim-5, RNA in situ); 1 more
- sim1a: (Segmentation:20-25 somites, RNA in situ) PMID:19253397; (Segmentation:14-19 somites, RNA in situ) PMID:19253397
- slc1a3a: (Segmentation:26+ somites, RNA in situ); (Segmentation:20-25 somites, RNA in situ); 1 more
- slc3a2b (solute carrier family 3 member 2b): (Segmentation:26+ somites, RNA in situ); (Segmentation:20-25 somites, RNA in situ); 1 more
- slc6a1b: (Pharyngula:Prim-5, RNA in situ); (Segmentation:20-25 somites, RNA in situ); 1 more
- smad7: (Segmentation:20-25 somites, RNA in situ); (Segmentation:26+ somites, RNA in situ); 1 more
- sncb: (Segmentation:20-25 somites, RNA in situ) PMID:18521955
- sncgb: (Segmentation:20-25 somites, RNA in situ); (Pharyngula:Prim-5, RNA in situ); 1 more
- sox11a: (Segmentation:20-25 somites, RNA in situ); (Segmentation:26+ somites, RNA in situ); 1 more
- sox19b: (Pharyngula:Prim-5, RNA in situ); (Segmentation:26+ somites, RNA in situ); 1 more
- sox21a (SRY-box transcription factor 21a): (Segmentation:20-25 somites, RNA in situ); (Pharyngula:Prim-5, RNA in situ); 1 more
- sox3: (Pharyngula:Prim-5, RNA in situ); (Segmentation:26+ somites, RNA in situ); 1 more
- sox4b (SRY-box transcription factor 4b): (Pharyngula:Prim-5, RNA in situ); (Segmentation:20-25 somites, RNA in situ); 1 more
- sp8b: (Segmentation:26+ somites, RNA in situ); (Pharyngula:Prim-5, RNA in situ); 1 more
- spock1: (Segmentation:26+ somites, RNA in situ); (Pharyngula:Prim-5, RNA in situ); 1 more
- srrm4: (Segmentation:26+ somites, RNA in situ); (Segmentation:20-25 somites, RNA in situ); 1 more
- st8sia2: (Segmentation:26+ somites, RNA in situ); (Segmentation:20-25 somites, RNA in situ); 1 more
- stap2a: (Pharyngula:Prim-5, RNA in situ); (Segmentation:26+ somites, RNA in situ); 1 more
- stmn2b: (Segmentation:26+ somites, RNA in situ); (Segmentation:20-25 somites, RNA in situ); 1 more
- stmn4l: (Segmentation:20-25 somites, RNA in situ); (Segmentation:26+ somites, RNA in situ); 1 more
- sulf2a: (Segmentation:26+ somites, RNA in situ); (Pharyngula:Prim-5, RNA in situ); 1 more
- syne1a: (Segmentation:20-25 somites, RNA in situ); (Segmentation:26+ somites, RNA in situ); 1 more
- syt11a (synaptotagmin XIa): (Segmentation:26+ somites, RNA in situ); (Segmentation:20-25 somites, RNA in situ); 1 more
- tac1: (Segmentation:20-25 somites, RNA in situ); (Segmentation:26+ somites, RNA in situ); 1 more
- tal1 (T-cell acute lymphocytic leukemia 1): (Pharyngula:Prim-5, RNA in situ); (Segmentation:26+ somites, RNA in situ); 1 more
- tcf12: (Pharyngula:Prim-5, RNA in situ); (Segmentation:20-25 somites, RNA in situ); 1 more
- tenm3: (Pharyngula:Prim-5, RNA in situ); (Segmentation:20-25 somites, RNA in situ); 1 more
- tfap2a: (Pharyngula:Prim-5, RNA in situ); (Segmentation:20-25 somites, RNA in situ); 1 more
- tfap2b: (Segmentation:20-25 somites, RNA in situ); (Segmentation:26+ somites, RNA in situ); 1 more
- tmem59l: (Segmentation:20-25 somites, RNA in situ); (Pharyngula:Prim-5, RNA in situ); 1 more
- tp53inp1 (tumor protein p53 inducible nuclear protein 1): (Segmentation:20-25 somites, RNA in situ); (Pharyngula:Prim-5, RNA in situ); 1 more
- trim71: (Segmentation:20-25 somites, RNA in situ); (Segmentation:26+ somites, RNA in situ); 1 more
- tspan7: (Pharyngula:Prim-5, RNA in situ); (Segmentation:20-25 somites, RNA in situ); 1 more
- tuba1b: (Pharyngula:Prim-5, RNA in situ); (Segmentation:26+ somites, RNA in situ); 1 more
- uchl1: (Segmentation:26+ somites, RNA in situ); (Segmentation:20-25 somites, RNA in situ); 1 more
- ucn1: (Segmentation:20-25 somites, RNA in situ) PMID:20533356
- unc5b: (Pharyngula:Prim-5, RNA in situ); (Segmentation:26+ somites, RNA in situ); 1 more
- vamp1a: (Pharyngula:Prim-5, RNA in situ); (Segmentation:20-25 somites, RNA in situ); 1 more
- vcam1b: (Segmentation:26+ somites, RNA in situ); (Segmentation:20-25 somites, RNA in situ); 1 more
- wnt3: (Pharyngula:Prim-5, RNA in situ) PMID:19452545
- wu:fj84e08: (Segmentation:20-25 somites, RNA in situ); (Segmentation:26+ somites, RNA in situ); 1 more
- ywhag1: (Segmentation:20-25 somites, RNA in situ); (Pharyngula:Prim-5, RNA in situ); 1 more
- ywhah: (Segmentation:14-19 somites, RNA in situ) PMID:17127101
- zbtb10: (Segmentation:26+ somites, RNA in situ); (Pharyngula:Prim-5, RNA in situ); 1 more
- zgc:92242: (Segmentation:26+ somites, RNA in situ); (Segmentation:20-25 somites, RNA in situ); 1 more
- zgc:92827: (Pharyngula:Prim-5, RNA in situ); (Segmentation:20-25 somites, RNA in situ); 1 more
- zmynd10: (Segmentation:20-25 somites, RNA in situ); (Segmentation:26+ somites, RNA in situ); 1 more
- znf488: (Pharyngula:Prim-5, RNA in situ); (Segmentation:26+ somites, RNA in situ); 1 more
- znf536: (Segmentation:20-25 somites, RNA in situ); (Segmentation:26+ somites, RNA in situ); 1 more
- znrf1: (Segmentation:20-25 somites, RNA in situ); (Segmentation:26+ somites, RNA in situ); 1 more

Structure: basal plate midbrain region
Portion of tissue that is dorsolateral to the floor plate and part of the midbrain.
Identifier: ZFA:0000761
Parent terms: is a anatomical entity; is a portion of tissue; part of midbrain neural tube
